Set: PMC2583931__F1
Species: Homo sapiens
Database: Harmonizome dataset PFOCR Pathway Figure Associations 2023
Description: Migrating D-loop model of recombination (Pathway Figure Optical Character Recognition, )
Study: PMC2583931
Link: https://pfocr.wikipathways.org/figures/PMC2583931__F1.html
Set type: pathway

Genes (10):
RAD50 EXO1 MLH1 RAD51 MSH4 MUS81 MSH5 MRE11 SPO11 RAD52
